Organism: Homo sapiens
Source: Enrichr library PFOCR Pathways 2023
Set type: genes read from a pathway figure of a published paper
Resource: https://pfocr.wikipathways.org/

Genes (15):
ARAF, ATF1, ATF1-PS, BAD, BRAF, CRK, ELK1, FYN, GRB2, MOS, MYC, NFATC1, SRC, SRF, VRK2

Gene list: PMC3708179 F8
Study: PMC3708179
